# RBM22

Organism: Homo sapiens
Source: Enrichr library BioPlex 2017
Set type: proteins that physically interact with the named protein or belong to its complex
Resource: http://bioplex.hms.harvard.edu/

Genes (17):
- ZNF444 (zinc finger protein 444)
- PRPF19 (pre-mRNA processing factor 19)
- PNN (pinin, desmosome associated protein)
- SNRPE (small nuclear ribonucleoprotein polypeptide E)
- KIAA1143 (KIAA1143)
- PPIE (peptidylprolyl isomerase E)
- SNRPF (small nuclear ribonucleoprotein polypeptide F)
- ZNF264 (zinc finger protein 264)
- SYF2 (SYF2 pre-mRNA splicing factor)
- TSSC4 (tumor suppressing subtransferable candidate 4)
- NKAPD1 (NKAP domain containing 1)
- CD44 (CD44 molecule (IN blood group))
- SNIP1 (Smad nuclear interacting protein 1)
- USB1 (U6 snRNA biogenesis phosphodiesterase 1)
- RALYL (RALY RNA binding protein like)
- SNRPG (small nuclear ribonucleoprotein polypeptide G)
- ELAVL2 (ELAV like RNA binding protein 2)
